Organism: Danio rerio
Source: FishEnrichr library Phenotype GeneRIF Predicted zscore
Set type: genes predicted for the term from their co-expression with genes already linked to it

Genes (100):
mcamb, hspb7, flncb, arxa, cdon, cxcl12b, sgcd, her4.2, lrrc39, jam3b, tbx5a, nr2e1, fgf3, bmp10, mef2ca, hes1, fzd7a, cdh2, plod1a, trim63a, boc, tbx20, hapln1a, col4a5, nppb,
col18a1a, vclb, chrnd, sfrp2, mustn1b, myo18ab, gli1, gpib, gas6, nrarpb, dla, jag1b, ppp2r3a, fras1, rnf207b, hsp90aa1.1, sox9a, cav3, unc45b, ednraa, msrb3, meis1b, lama5, nrarpa, dlx1a,
epha4a, s1pr1, alcama, her2, ephb4a, hspb11, adgra2, nkx2-5, kcnh6a, dcaf7, col4a6, nr2f1a, gata5, cmlc1, fgfrl1a, zeb1b, nr2f1b, mylk3, fzd2, frem3, myh10, ntn1b, yap1, dtnba, vgll4b,
fgfr2, smyd1b, meis3, popdc2, dld, dlx2a, fbn3, foxc1a, actc2, slit3, tnnt3a, rock2a, vdac2, gli2b, gli2a, rapsn, gja2, lfng, igf2bp1, styxl2, tnnt2a, ptch2, notch1b, lrp5, mdka

Set: brain morphogenesis
